microRNA set: regulation of cholesterol biosynthetic process (GO:0045540)
Species: Rattus norvegicus
Database: miEAA, GO Annotations indirect mature

microRNAs (1):
- rno-miR-30a-5p
